# Melanoma A-375 BTO:0002806 Urea Rep1

Organism: Homo sapiens
Source: Enrichr library ProteomicsDB 2020
Set type: proteins with high abundance in a cell line or tissue by mass spectrometry
Resource: https://www.proteomicsdb.org/

Genes (165):
ACO1, ACTB, ADAT1, AGTRAP, AHDC1, AKR1C2, ANXA3, ARF4, ARHGAP39, ARPC4, B4GALT1, B4GALT5, B4GALT7, BAG1, BARD1, BASP1, BCOR, BRIX1, BUB3, C1QBP, CAST, CASZ1, CBFA2T2, CCPG1, CD44,
CD55, CDA, CISD1, CLGN, CLN3, CPS1, CRIP2, CSPP1, CSRP1, CUTA, CYB5R3, DYNLL1, EEF1B2, EIF4A1, EIF5A, ENO3, EPC1, EVI5, FAAP100, FBXO11, FCER1G, FDPS, FKBP2, GCLM, GDA,
GEMIN7, GLRX, GLT8D1, GLUL, GOT2, GPRC5A, GTF2IRD1, H3-3B, HADH, HPRT1, HSP90AB4P, HSPB8, HSPE1, HTRA1, IGFBP7, IQGAP1, ITGB8, KCNK1, KDM6A, KRT17, KYNU, LARP6, LATS1, LMAN1, LMTK2,
LYST, MANSC1, MAPK1IP1L, METTL1, MIF, MRPL4, MRPL42, MT-CO1, NAF1, NDEL1, NDUFAB1, NNT, NSUN2, PALLD, PC, PCBP2, PDE3A, PDE4D, PDHA1, PGK1, PHF12, PHF21A, PKM, PLA2G4A, PLXNA2,
POFUT1, POLI, PPIA, PPIL3, PPP1CB, PPT2, PSAP, PTGR1, PTP4A1, RAB31, RANBP6, RBBP4, RBBP7, RBMS1, REST, RGL2, RPL10, RPL11, RPLP2, RPS12, RPS8, RPSA, SDHAF2, SENP6, SFXN3,
SIK2, SLC27A2, SLC30A1, SLC3A2, SLC5A3, SLC7A2, SLC7A6, SNX14, SOD1, SOD2, SORBS2, SQSTM1, SREBF2, STARD13, SUB1, SURF2, TAGLN2, TARS1, TBX3, TIMM22, TKT, TM4SF1, TMEM165, TMEM50A, TMOD3,
TNFRSF10A, TNRC18, TNRC6C, TPCN1, TRERF1, TSPAN4, TTC21B, TUBB8, UBQLN1, UBQLN2, ULK3, UQCRH, USP40, VAMP3, ZBTB2
